GOBP_GLUCOCORTICOID_SECRETION
Homo sapiens, MSigDB 2026.2.Hs, GO biological process

glucocorticoid secretion

Exact source: GO:0035933

Members (11):
- CRH (corticotropin releasing hormone)
- GHRL (ghrelin and obestatin prepropeptide)
- TAC1 (tachykinin precursor 1)
- TSPO (translocator protein)
- ECRG4 (ECRG4 augurin precursor)
- GAL (galanin and GMAP prepropeptide)
- CRHR1 (corticotropin releasing hormone receptor 1)
- CRY2 (cryptochrome circadian regulator 2)
- CRY1 (cryptochrome circadian regulator 1)
- GALR1 (galanin receptor 1)
- KCNQ1 (potassium voltage-gated channel subfamily Q member 1)
